Organism: Rattus norvegicus
Source: Gene Ontology annotations
Aspect: biological process
Evidence codes: IBA biological aspect of ancestor; IDA direct assay; IEA electronic annotation; IMP mutant phenotype; ISO sequence orthology; ISS sequence or structural similarity

Genes annotated directly (14):
- Mcur1 (mitochondrial calcium uniporter regulator 1): involved in, ISO
- Micu1 (mitochondrial calcium uptake 1): involved in, ISS; IBA; IEA; ISO
- Maip1 (matrix AAA peptidase interacting protein 1): involved in, ISS; IEA; ISO
- Opa1 (OPA1, mitochondrial dynamin like GTPase): involved in, IMP PMID:24085037
- Slc25a23 (solute carrier family 25 member 23): involved in, ISO
- Micu2 (mitochondrial calcium uptake 2): involved in, ISS; IBA; ISO
- Mcu (mitochondrial calcium uniporter): involved in, IBA; IEA; ISO
- Afg3l2 (AFG3 like matrix AAA peptidase subunit 2): involved in, IEA; ISO
- Hspa9 (heat shock protein family A (Hsp70) member 9): involved in, IMP PMID:17178908
- Mcub (mitochondrial calcium uniporter dominant negative subunit beta): involved in, IBA
- Itpr1 (inositol 1,4,5-trisphosphate receptor, type 1): involved in, IMP PMID:17178908
- Micu3 (mitochondrial calcium uptake 3): involved in, IDA PMID:31862210; IBA; IEA; ISO
- ENSRNOG00000066493: involved in, IEA
- Vdac1 (voltage-dependent anion channel 1): involved in, IMP PMID:11485562

GO term: calcium import into the mitochondrion
A process in which a calcium ion (Ca2+) is transported from the cytosol into the mitochondrial matrix.
Identifier: GO:0036444
Synonyms: calcium ion transmembrane import into mitochondrion; mitochondrial calcium uptake
Parent terms: is a mitochondrial calcium ion transmembrane transport
